# response to methylglyoxal

Organism: Arabidopsis thaliana
Source: Gene Ontology annotations
Aspect: biological process
Evidence codes: IEP expression pattern

Any process that results in a change in state or activity of a cell or an organism (in terms of movement, secretion, enzyme production, gene expression, etc.) as a result of a methylglyoxal stimulus. Methylglyoxal is a 2-oxoaldehyde derived from propanal.

Genes annotated directly (1):
- GLYI4 (Lactoylglutathione lyase / glyoxalase I family protein): involved in, IEP PMID:31652571

Further genes annotated to more specific terms (12):
- AT1G08110 (lactoylglutathione lyase family protein / glyoxalase I family protein)
- AT1G67280 (Glyoxalase/Bleomycin resistance protein/Dioxygenase superfamily protein)
- AT5G06580 (FAD-linked oxidases family protein)
- DJ1A (Class I glutamine amidotransferase-like superfamily protein)
- DJ1B (Class I glutamine amidotransferase-like superfamily protein)
- DJ1C (Class I glutamine amidotransferase-like superfamily protein)
- DJ1D (Class I glutamine amidotransferase-like superfamily protein)
- GLX1 (glyoxalase/bleomycin resistance protein/dioxygenase superfamily protein)
- GLX2-1 (glyoxalase 2-1)
- GLX2-4 (glyoxalase 2-4)
- GLX2-5 (glyoxalase 2-5)
- GLY2 (Metallo-hydrolase/oxidoreductase superfamily protein)

Identifier: GO:0051595
Synonyms: response to pyruvaldehyde
Parent terms: is a response to ketone
Child terms with annotated genes: cellular response to methylglyoxal (13)
